Organism: Homo sapiens
Source: Enrichr library Rummagene transcription factors
Set type: gene sets mined from supplementary tables of open-access papers
Resource: https://rummagene.com/

Genes (49):
- IQGAP2 (IQ motif containing GTPase activating protein 2)
- PRKAG1 (protein kinase AMP-activated non-catalytic subunit gamma 1)
- ARHGEF2 (Rho/Rac guanine nucleotide exchange factor 2)
- DIAPH3 (diaphanous related formin 3)
- TGFBI (transforming growth factor beta induced)
- EPS8 (EGFR pathway substrate 8, signaling adaptor)
- ARHGAP5 (Rho GTPase activating protein 5)
- ARPIN (actin related protein 2/3 complex inhibitor)
- CCND2 (cyclin D2)
- SERPINE1 (serpin family E member 1)
- PRKAB1 (protein kinase AMP-activated non-catalytic subunit beta 1)
- MAP2K2 (mitogen-activated protein kinase kinase 2)
- COL6A3 (collagen type VI alpha 3 chain)
- EGFR (epidermal growth factor receptor)
- CTSL (cathepsin L)
- AFAP1 (actin filament associated protein 1)
- GSN (gelsolin)
- ILK (integrin linked kinase)
- TWF2 (twinfilin actin binding protein 2)
- VEGFA (vascular endothelial growth factor A)
- HSPG2 (heparan sulfate proteoglycan 2)
- IQGAP3 (IQ motif containing GTPase activating protein 3)
- ARPC1A (actin related protein 2/3 complex subunit 1A)
- CCND3 (cyclin D3)
- CLDN4 (claudin 4)
- EPS15 (epidermal growth factor receptor pathway substrate 15)
- ARHGEF12 (Rho guanine nucleotide exchange factor 12)
- CAV2 (caveolin 2)
- CTSV (cathepsin V)
- SDC4 (syndecan 4)
- CLDN1 (claudin 1)
- TGFB1 (transforming growth factor beta 1)
- PCNA (proliferating cell nuclear antigen)
- IL1R1 (interleukin 1 receptor type 1)
- ILF2 (interleukin enhancer binding factor 2)
- DDR2 (discoidin domain receptor tyrosine kinase 2)
- PIK3R1 (phosphoinositide-3-kinase regulatory subunit 1)
- SMARCA2 (SWI/SNF related BAF chromatin remodeling complex subunit ATPase 2)
- ITGB4 (integrin subunit beta 4)
- SSH1 (slingshot protein phosphatase 1)
- RHOF (ras homolog family member F, filopodia associated)
- COL1A2 (collagen type I alpha 2 chain)
- CTSD (cathepsin D)
- BIRC2 (baculoviral IAP repeat containing 2)
- COL6A2 (collagen type VI alpha 2 chain)
- LRP10 (LDL receptor related protein 10)
- CAPN10 (calpain 10)
- JUN (Jun proto-oncogene, AP-1 transcription factor subunit)
- FGF2 (fibroblast growth factor 2)

Gene set: PMC10251551-12885 2023 11010 MOESM10 ESM.pdf-0-Supplementary Table 8 Pathway Analysis Results From DEG From MP2 ANGPTL4 OE Vs MP2 ANGPTL4 KD Analysis AR
Study: PMC10251551
